plus-end kinesin complex
Xenopus laevis, Gene Ontology annotations

Any complex that includes a dimer of molecules from the kinesin superfamily and any associated proteins, and moves towards the plus end of a microtubule.

Identifier: GO:0005873
Parent terms: is a kinesin complex
Aspect: cellular component
Evidence codes: ISS sequence or structural similarity

Genes annotated directly (1):
- borcs5.L (BLOC-1 related complex subunit 5 L homeolog): part of, ISS
